cataract, alopecia, oral mucosal disorder, and psoriasis-like syndrome
Rattus norvegicus, Rat Genome Database disease ontology annotations

A syndrome characterized by early-onset lens cataract, generalized nonscarring alopecia, oral mucosal disorder, and severe psoriasiform skin lesions affecting the scalp, facial, inguinal region, buttocks and lower extremities that has material basis in compound heterozygous mutation in the MBTPS1 gene on chromosome 1p21.

Identifier: DOID:0070789
Synonyms: CAOP; CAOP syndrome
Parent terms: is a autosomal recessive disease; is a syndrome
Evidence codes: ISO sequence orthology

Genes annotated directly (1):
- Mbtps1 (membrane-bound transcription factor peptidase, site 1): ISO from ClinVar; ISO from OMIM
